ZNF133 (zinc finger protein 133)
Homo sapiens, ChEA3 tissue library, innate immunity

Content: genes co-expressed with the factor in samples of this tissue

Co-expressed genes (300):
ARMC7, TREX2, CLEC2B, RP11-466C23.5, RP11-798K23.5, BRMS1, YJU2B, TMEM265, PQBP1, STX8P1, PDRG1, E4F1, COMMD5, WASH6P, HOMER3, ARFGAP2, FBXW4, PPP4C, ARFGAP1, ARF5, WASH3P, UROC1, TMED3, ZBTB48, RP11-57C19.6,
SLC66A1, RBM42, TMEM234, B4GALT7, WRAP73, PDYN, PTTG2, EIF2B4, GUCA1B, FLYWCH2, ERGIC3, SGTA, CXXC1, FKBP2, SMC1B, COMMD3, C11orf16, AC018442.1, MBD3, CAB39L, RP11-1023L17.2, H2AC11, RNF220, MRPL2, ERICH5,
CLEC2A, RP11-813P10.1, RPUSD1, RP11-928F19.3, ZNF652P1, LL22NC03-84E4.13, RARRES2P10, RP5-827A12.2, COX5BP8, RP11-169K19.1, AC006499.3, UBE2V2P2, AC007327.6, OR1N2, RP11-810H18.1, YWHAEP3, KRT18P40, RP11-90P5.1, AF121897.4, RP11-98H4.4, TMEM222, NDUFA13, AC125238.3, MS4A8, CARD18,
TAS2R40, CHAT, HSPE1P11, RP11-471L13.3, RANP8, FO538757.1, CTD-2272D18.2, RP11-627K11.3, RP11-613H2.1, BNIP3P10, RP11-556O9.4, JTB, OR11J5P, HTRA1, TCF25, RPL12P11, RP11-32P22.1, RP11-120I21.3, RP11-294C11.10, TRBV8-2, ERVV-2, CYCSP42, DNAJC19P4, RNASET2, TOM1,
RPS21P1, COMMD7, KCNJ18, CD2BP2, CTD-2345M20.2, ART2P, FAM151A, PSMG3, RNASE1, ZFAND2B, NHLRC1, ENKD1, RP11-578F21.10, STARD3, B3GAT3, DECR2, TRAPPC3, RP11-578F21.13, RGS10, LEMD2, LYPLA2, SAT2, KLHL26, PPY, FAM156B,
RP11-819M15.1, TRMU, TAS2R31, PRPF31, GADD45GIP1, DAGLB, XAB2, TAFAZZIN, TRAPPC1, BAX, PPP1R12BP1, CENPB, CT476828.11, CT476828.22, FDPSP7, LYL1, TRGJP1, NPC2, KRT8P44, RP9, RNF25, EXD3, ZNF71, TPGS1, CTC-329H14.1,
PDCD6IPP2, WASHC1, RP1-228P16.7, IFFO1, NUTM2G, LAMTOR5P1, SERF2, CTD-2192J16.22, PSMD4, SNF8, RHOG, CLEC11A, ZNF205, AURKAIP1, NAGS, COX8C, HDAC11, ZBTB45, B3GNT9, C1QA, ANKDD1A, ZSCAN9, GTF2IP23, CTD-2021A8.3, DPM3,
CLTA, DDRGK1, PSMC1, GSTO1, BTF3P13, SURF2, DAPK3, ASPSCR1, GOLGA8N, RP11-324J13.3, H3C2, PDZK1P1, FAM174B, OGFOD3, NSUN5P2, KXD1, FXYD5, AC104534.3, CHMP6, GABARAP, AP2S1, EVA1B, CHKB, CCDC12, KRT8P26,
LMAN2, CTD-2510F5.6, TFPT, MZT2B, EDF1, BOD1L2, OR2AT1P, TNFRSF1A, AC055876.1, RPL13P4, EXOSC4, SLC25A14, XXBAC-B562F10.11, HMGN2P11, NFKBIL1, RHBDD3, CTB-31N19.2, NSDHL, HOXA10, IER5L, COX6B1, SRA1, MAPK12, CDC34, S100A4,
NOSIP, ZFYVE19, FBXL15, RFXANK, EGLN2, CYBA, MROH1, C1orf50, COX4I1, DNASE1L2, ZGLP1, TMUB1, EXOSC7, ABHD12, NDUFB11, TSPAN4, SRP68P2, CTD-2244C20.1, EIF2B5, TWF2, GNPTG, NDUFA8, EEF1D, MAP2K2, DBNDD2,
GRN, RPP25L, P2RY6, R3HCC1, POLR2L, CCDC124, ABI3, SCAND1, ZACN, CTD-2021A8.2, CENPVL1, RP11-141O19.1, ARL6IP4, RP11-12A20.6, TMEM187, MSRB2, WDR13, HOXA13, GPAA1, ABHD17A, CUBNP3, FAM50A, UBE2J2, MTND4LP1, TMEM115,
XCR1, NUTM2HP, SDHAF2, CST3, TIMM13, DOK1, DNAJC17, SHARPIN, ADGRA2, H2BC13, ELOF1, LGALS1, NDUFA11, H2AC13, CORT, MRPL28, GFER, POLR2J, POLL, PTDSS2, BUD31, DPP7, LAMTOR4, ENG, C3orf62
